Organism: Sus scrofa
Source: Gene Ontology annotations
Aspect: biological process
Evidence codes: ISS sequence or structural similarity

Genes annotated directly (1):
- INS (insulin): involved in, ISS

Further genes annotated to more specific terms (2):
- CASTOR1 (cytosolic arginine sensor for mTORC1 subunit 1)
- CASTOR2 (cytosolic arginine sensor for mTORC1 subunit 2)

GO term: response to L-arginine
Any process that results in a change in state or activity of a cell or an organism (in terms of movement, secretion, enzyme production, gene expression, etc.) as a result of a L-arginine stimulus.
Identifier: GO:1903576
Parent terms: is a response to amino acid; is a response to nitrogen compound; is a response to oxygen-containing compound
Child terms with annotated genes: cellular response to L-arginine (2)
